CCNA2
Homo sapiens, miEAA, NPInter mature

microRNAs (31):
- hsa-miR-551b-3p
- hsa-miR-150-3p
- hsa-miR-1267
- hsa-miR-429
- hsa-miR-524-3p
- hsa-miR-155-3p
- hsa-miR-216b-5p
- hsa-miR-1260a
- hsa-miR-3185
- hsa-miR-520d-3p
- hsa-miR-655-3p
- hsa-miR-200b-3p
- hsa-miR-302b-3p
- hsa-miR-1236-3p
- hsa-miR-877-3p
- hsa-miR-518a-3p
- hsa-miR-548p
- hsa-miR-1260b
- hsa-miR-1207-3p
- hsa-miR-495-3p
- hsa-miR-200c-3p
- hsa-miR-1276
- hsa-miR-448
- hsa-miR-2053
- hsa-miR-561-3p
- hsa-miR-527
- hsa-miR-450b-3p
- hsa-miR-302d-3p
- hsa-miR-1287-5p
- hsa-miR-378a-3p
- hsa-miR-2110
